Organism: Schizosaccharomyces pombe
Source: Gene Ontology annotations
Aspect: biological process
Evidence codes: IBA biological aspect of ancestor; NAS non-traceable author statement

Genes annotated directly (7):
- mcm7 (DNA replication licensing factor Mcm7): involved in, IBA
- cdm1 (DNA polymerase delta subunit Cdm1): involved in, NAS PMID:31488849
- cdc27 (DNA polymerase delta subunit Cdc27): involved in, NAS PMID:31488849; IBA
- cdc1 (DNA-directed DNA polymerase delta subunit Cdc1): involved in, NAS PMID:31488849; IBA
- mcm4 (MCM DNA helicase complex subunit Mcm4): involved in, IBA
- cdc6 (DNA-directed DNA polymerase delta Cdc6): involved in, NAS PMID:31488849
- mcm3 (MCM DNA helicase complex subunit Mcm3): involved in, IBA

Complexes and other annotated entities (1):
- DNA polymerase delta complex: involved in, NAS PMID:31488849

Further genes annotated to more specific terms (22):
adl1 cdc17 cdc20 cdc24 dna2 dpb2 dpb3 dpb4 fml1 fml2 mcl1 mgs1 pcn1 pfh1 pol1 psf1 rfc1 rfc2 rfc3 rfc4 rfc5 SPOM_SPCC737.07C

GO term: DNA strand elongation involved in DNA replication
The process in which an existing DNA strand is extended by activities including the addition of nucleotides to the 3' end of the strand, complementary to an existing template, as part of DNA replication.
Identifier: GO:0006271
Synonyms: DNA replication elongation
Parent terms: is a DNA strand elongation; part of DNA-templated DNA replication
Child terms with annotated genes: leading strand elongation (10); lagging strand elongation (15); DNA strand elongation involved in cell cycle DNA replication (18)
